Golgi medial cisterna
Homo sapiens, Gene Ontology annotations

The middle Golgi cisterna (or cisternae).

Identifier: GO:0005797
Synonyms: Golgi apparatus medial cisterna
Parent terms: is a Golgi cisterna
Child terms with annotated genes: Golgi medial cisterna membrane (1)
Aspect: cellular component
Evidence codes: IBA biological aspect of ancestor; IDA direct assay; IEA electronic annotation

Genes annotated directly (9):
- YIPF2 (Yip1 domain family member 2): located in, IDA PMID:28286305
- TMEM59 (transmembrane protein 59): located in, IDA PMID:20427278
- GOSR1 (golgi SNAP receptor complex member 1): is active in, IBA
- HID1 (HID1 domain containing): is active in, IBA | located in, IDA PMID:21337012
- MAN2A1 (mannosidase alpha class 2A member 1): located in, IDA PMID:21525244
- YIPF6 (Yip1 domain family member 6): located in, IDA PMID:28286305
- YIPF1 (Yip1 domain family member 1): located in, IDA PMID:28286305
- B3GALT6 (beta-1,3-galactosyltransferase 6): located in, IDA PMID:11551958; IEA
- HLA-A (major histocompatibility complex, class I, A): located in, IDA PMID:8805302

Further genes annotated to more specific terms (1):
- ST3GAL1 (ST3 beta-galactoside alpha-2,3-sialyltransferase 1)
